Organism: Homo sapiens
Source: DisGeNET, all sources
Class: Finding

Score 0.1 to 0.3 (6):
- ATP7B (ATPase copper transporting beta)
- BMPR1B (bone morphogenetic protein receptor type 1B)
- SUCLG1 (succinate-CoA ligase GDP/ADP-forming subunit alpha)
- CAMTA1 (calmodulin binding transcription activator 1)
- BSCL2 (BSCL2 lipid droplet biogenesis associated, seipin)
- HGSNAT (heparan-alpha-glucosaminide N-acetyltransferase)

Disease: Poor motor coordination
UMLS: C1848453
